# Nk Cell (id:469)

Organism: Homo sapiens
Source: Enrichr library HuBMAP ASCT plus B augmented w RNAseq Coexpression
Set type: marker genes of a cell type
Resource: https://hubmapconsortium.github.io/ccf-asct-reporter/

Genes (101):
ANKRD44 AOAH ARHGAP15 BIN2 C11orf21 C16orf54 CCL4 CCL5 CCR4 CD160 CD2 CD226 CD244 CD247 CD300A CD3G CD40LG CD6 CD84 CD8B CLEC12A CLEC2D CLEC4E CREBRF CRTAM
CTSW CX3CR1 CYTIP FASLG FCAR FCGR3A FCN1 FCRL3 FCRL6 FGL2 GBP4 GBP5 GIMAP1 GIMAP4 GIMAP5 GIMAP7 GNLY GPR171 GPR18 GPR183 GPR65 GZMA GZMB GZMH GZMK
HAVCR2 ID2 IGSF6 IKZF3 IL10RA IL12RB1 IL18RAP IPCEF1 ITGAL ITK JAML KLRB1 KLRC1 KLRD1 KLRG1 KLRK1 LILRA5 LST1 LY9 MYO1F N4BP2L1 NKG7 NMUR1 PARP15 PRF1
PTGDR PTPRC PYHIN1 SAMD3 SCML4 SH2D1A SIGLEC9 SLA SLA2 SLAMF6 SLC11A1 SLFN12L SNX20 TAGAP TBX21 THEMIS TIGIT TNFSF14 TNFSF8 TRAF3IP3 TRAT1 TRGC2 TRGV10 TSPAN32 TYROBP
ZBP1
